KIF19 (Homo sapiens): relations recorded in MSigDB transcription factor motif sets

KIF19 has its expression controlled by EBF2; FOXF2; PBX1.